sulfate assimilation (GO:0000103)
Mus musculus, miEAA, GO Annotations indirect mature

microRNAs (2):
mmu-miR-301b-3p, mmu-miR-19b-3p
